Organism: Homo sapiens
Source: Rat Genome Database disease ontology annotations
Evidence codes: IAGP association of genotype and phenotype

Genes annotated directly (6):
- APOE (apolipoprotein E): IAGP from ClinVar PMID:10213549
- APP (amyloid beta precursor protein): IAGP from ClinVar; IAGP from OMIM; IAGP from ClinVar PMID:10097173; 12 more
- HFE (homeostatic iron regulator): IAGP from ClinVar PMID:11875012
- MPO (myeloperoxidase): IAGP from OMIM; IAGP from ClinVar PMID:15108282; IAGP from ClinVar PMID:25741868
- NOS3 (nitric oxide synthase 3): IAGP from ClinVar PMID:25741868
- PLAU (plasminogen activator, urokinase): susceptibility, IAGP from OMIM

Disease: Alzheimer's disease 1
An Alzheimer's disease that has material basis in mutation heterozygous mutation in the APP gene, which encodes the amyloid precursor protein, on chromosome 21q21.
Identifier: DOID:0080348
Synonyms: AD1; Alzheimer's disease 1, early onset; Alzheimer's Disease Type 1; Alzheimer disease 1; Alzheimer disease type 1; early-onset familial form of Alzheimer disease
Parent terms: is a autosomal dominant disease; is a Alzheimer's disease
